Organism: Danio rerio
Source: Gene Ontology annotations
Aspect: molecular function
Evidence codes: IBA biological aspect of ancestor; IEA electronic annotation

Genes annotated directly: enables, IEA (9):
- sptb (spectrin, beta, erythrocytic)
- sptbn1 (spectrin, beta, non-erythrocytic 1)
- sptbn2 (spectrin, beta, non-erythrocytic 2)
- sptbn4b (spectrin, beta, non-erythrocytic 4b)
- tln1 (talin 1)
- tln2a (talin 2a)
- tln2b (talin 2b)
- tuba2 (tubulin, alpha 2)
- tuba4l (tubulin, alpha 4 like)

Genes annotated directly: enables, IEA; IBA (7):
si:ch211-114n24.6, synm, tuba1b, tuba1c, tubb1, tubb2b, tubb6

Genes annotated directly: enables, IBA (7):
- desma (desmin a)
- gfap (glial fibrillary acidic protein)
- nefma (neurofilament medium chain a)
- nefmb (neurofilament medium chain b)
- plecb (plectin b)
- tube1 (tubulin, epsilon 1)
- vimr1 (vimentin-related 1)

Further genes annotated to more specific terms (5):
actb2 inaa inab neff2 nefla

GO term: structural constituent of cytoskeleton
The action of a molecule that contributes to the structural integrity of a cytoskeletal structure.
Identifier: GO:0005200
Parent terms: is a structural molecule activity
Child terms with annotated genes: structural constituent of postsynaptic actin cytoskeleton (1); structural constituent of postsynaptic intermediate filament cytoskeleton (4)
